Organism: Homo sapiens
Source: DoRothEA, low-confidence levels D and E
Confidence scale: A (highest, curated) to E (lowest, predicted from motifs or co-expression)

Confidence E, positive mode of regulation (798):
AAR2, ABCF1, ABHD10, ABR, ABRAXAS1, ABRAXAS2, ABT1, ACAD9, ACBD3, ACSM1, ACTA1, ACTR5, ACTR8, ACTRT1, ADAM23, ADAMTS3, ADAMTS6, ADNP, AFP, AGTR1, AIF1, AIMP1, AIRIM, AKAP10, AKAP8,
ALDOA, ALKBH1, ALKBH8, ALOX5AP, AMER1, AMMECR1L, AMPH, AMZ1, ANKLE2, ANKRD13A, ANKRD49, AP1G1, AP3M2, AP4B1, APOBEC4, AREG, AREL1, ARHGAP17, ARHGAP39, ARHGAP44, ARHGEF7, ARID1B, ARIH2, ARL5A, ART4,
ASB10, ASB7, ATG16L1, ATP11B, ATP6V0A1, ATXN1L, ATXN3, AVL9, BAG5, BDH1, BECN1, BEGAIN, BEST1, BFAR, BFSP2, BLTP1, BMS1, BNC1, BPIFA2, BRAP, BRD1, BRD2, BRD4, BRIX1, BRPF1,
BRWD3, BUD13, C18orf21, C19orf33, C4orf33, C6, C8A, CA13, CADM2, CAMSAP1, CAND2, CAPN6, CARHSP1, CASP8AP2, CBFB, CBLL1, CCDC174, CCDC68, CCNJ, CCNL1, CCNT1, CCR5, CCRL2, CCSER2, CDC42BPG,
CDH19, CDK13, CDK2AP1, CDY1, CDY2A, CEACAM7, CEP19, CEP41, CGGBP1, CH25H, CHAMP1, CHD4, CHD8, CHERP, CHRDL1, CHRNA1, CIAO1, CLEC2B, CLP1, CNOT11, CNOT3, CNRIP1, COG2, COIL, COL28A1,
COL4A6, COX15, CP, CPED1, CPLANE1, CPSF7, CRCP, CRISPLD1, CRKL, CRY2, CSF1, CSNK2A2, CSTF1, CSTF2T, CTDP1, CTNNAL1, CWC22, CWC25, CXCR1, CXorf66, CXXC5, CYBB, CYP26A1, CYP4V2, DAXX,
DAZAP2, DBNDD2, DCAF1, DCAF7, DCAF8L1, DCLRE1B, DCLRE1C, DCP1A, DCUN1D1, DDX11, DDX19A, DDX19B, DDX20, DDX23, DDX28, DDX31, DEDD, DEFB1, DENND5A, DEPDC1, DHX30, DHX33, DHX38, DHX8, DIDO1,
DIS3, DLC1, DMKN, DNAH17, DNAJC16, DNAJC2, DNASE2B, DNMT1, DOCK5, DOCK8, DOP1A, DPP9, DPYSL2, DUSP12, DYM, E2F6, EAF1, ECT2L, EDC4, EDRF1, EHMT1, EIF1AD, EIF2B1, EIF2B5, EIF3B,
EIF3I, ELAC2, ELAVL1, ELAVL2, ELK1, ELOA, EMG1, EPAS1, EPB41L2, ERCC3, ERGIC1, ERVW-1, ESCO1, ESRRB, ETAA1, EVC2, EWSR1, EXOC8, EXOSC10, EXOSC2, FAF2, FAM131A, FAM193A, FAM222B, FAM32A,
FAR1, FBH1, FBXO15, FBXO17, FBXO28, FBXO38, FCGR2A, FCGR2B, FGFBP1, FSBP, G3BP1, GAPVD1, GAS6, GCC1, GCN1, GEMIN4, GGNBP2, GIT2, GLB1L2, GLMN, GMEB1, GMEB2, GON4L, GOSR1, GPAT4,
GPATCH3, GPATCH8, GPN2, GPR34, GPR62, GREB1L, GRTP1, GSN, GTF3C2, GTF3C4, H2BW1, H4C16, HBB, HBD, HDAC9, HDIP1, HEATR3, HHLA2, HIBCH, HMGA2, HMGCLL1, HNRNPF, HSPA14, HTR2B, HTR3D,
ICE1, IGF1, IGF1R, IKBKB, IL17RA, IL17RD, IL19, IL2, IL20RA, IL5RA, ILF3, IMP4, INO80, IP6K1, IRF2BPL, ISG20L2, IST1, ISX, ITFG2, JAKMIP2, KANSL2, KAT5, KAT7, KCNJ18, KCNJ5,
KDM1A, KDM2A, KDM3B, KDM5A, KHSRP, KIAA0319L, KIF2C, KLHL18, KLHL29, KLHL36, KLHL7, KLRF1, KLRK1, KNSTRN, KPNA6, KRTAP19-5, KRTAP3-2, KRTAP9-3, LARGE1, LARP4B, LARP6, LEP, LGALS2, LHFPL6, LHX8,
LINS1, LIPJ, LLPH, LMO4, LOXL2, LRRC18, LRRC31, LRRK1, LRRK2, LSM8, LTV1, LURAP1L, LYST, M6PR, MAEA, MAGI2, MAML1, MAP3K19, MAPK10, MAPKAPK5, MARCHF5, MAST4, MB21D2, MBD1, MBNL1,
MCM3AP, MCPH1, MECOM, MECP2, MED1, MED15, MED17, MED26, MEPCE, METTL14, METTL8, MFF, MGAT3, MGST1, MIA3, MICAL3, MIEF1, MIS12, MLLT1, MLN, MMS19, MNMIP1, MON1B, MPHOSPH10, MRPL49,
MS4A13, MS4A4A, MSL2, MTERF2, MTPAP, MYEF2, MYH14, MYLK, MYO5B, MYOC, N4BP2L2, NCOA4, NCOA5, NCOR1, NETO2, NF1, NFAT5, NFX1, NGDN, NKAPD1, NLGN1, NMT1, NMUR2, NOAZFP, NOL11,
NOL6, NOL8, NOL9, NOM1, NONO, NOP14, NOP2, NOP56, NOP9, NPIPB3, NPIPB5, NR1I3, NR2C2AP, NSMAF, NSUN2, NSUN4, NTNG2, NUCKS1, NUDT14, NUDT18, NUP205, NUP214, NUP50, NUP62, NUP85,
NUP93, NUP98, OPA3, OR2L5, OR2T11, OR2W1, OR6N1, OSBPL6, OSER1, PADI1, PAGE5, PAK4, PALB2, PANK2, PAXIP1, PBX1, PCDHAC2, PCP4L1, PDE4D, PDLIM3, PDPN, PES1, PHACTR3, PHF20L1, PHRF1,
PI4KB, PLAGL2, PLB1, PLCG1, PLEKHA5, PLEKHM1, PMFBP1, POGK, POLE2, POLK, POLR1B, POLR1H, POLR2B, POLR2D, POLR3C, POM121, POM121C, PPFIBP1, PPHLN1, PPIL2, PPM1B, PPP1R12A, PPP4R3A, PRCC, PRDM2,
PRDM4, PREX2, PRKCD, PRND, PROSER1, PRP4K, PRPF38B, PRPF4, PRPF40A, PRR15, PRXL2A, PSAPL1, PSEN1, PTCD1, PTPN1, PTPN3, PTPRC, PTPRG, PURB, QRICH1, QSER1, QTRT2, R3HCC1L, R3HDML, RAB35,
RAC2, RAE1, RAF1, RALGAPA2, RANBP17, RANBP6, RAPGEF1, RBAK, RBBP6, RBM11, RBM15B, RBM17, RBM22, RBM26, RCAN2, REXO1, RFPL4B, RGN, RGS12, RHBDD3, RIPK1, RLN1, RLN2, RMP64, RNF19A,
RNF212B, RNF216, RNF4, RNF41, RNMT, ROBO1, RPGRIP1L, RPL19, RPL21, RPL24, RPN2, RPP14, RPP38, RPRD1B, RPS25, RRP1B, RSRC2, RUBCNL, RUNDC3B, SAFB, SAMD4A, SAMD9L, SAP130, SART3, SCAF4,
SCN2A, SCN7A, SCO1, SEC14L6, SEH1L, SEMA3E, SEMA6A, SENP1, SENP3, SERPINB8, SERPINE1, SETD1A, SETDB1, SH3RF2, SHH, SIK3, SIN3A, SKIC8, SLA, SLAMF7, SLC10A7, SLC13A5, SLC16A7, SLC24A4, SLC25A28,
SLC26A9, SLC35F3, SLC52A3, SLC5A4, SLC5A9, SLTM, SLU7, SMCO3, SMCR8, SMG7, SMOC2, SNAPC1, SNIP1, SNW1, SNX2, SNX30, SOCS4, SP1, SPACA1, SPAG8, SPATA13, SPATA31G1, SPDYE1, SPECC1, SPRR4,
SPRTN, SRCAP, SREBF1, SRSF4, SSH1, SSRP1, ST3GAL3, STAT4, STRA6, STRN4, SUPT16H, SUPT5H, SUPV3L1, SURF6, SVIP, SYN3, SYPL1, SYT16, TAC3, TACC1, TACC2, TADA2B, TAF1, TAF8, TAFA1,
TASOR2, TBP, TCN2, TEAD1, TENT4A, TEP1, TERF2, TEX10, TEX13A, TFAM, TFCP2, TFIP11, TFR2, TGFBRAP1, TGS1, TIGD7, TKTL2, TLR1, TLR9, TLX1, TMEM204, TMEM87A, TMPRSS2, TMTC4, TNNT3,
TOE1, TP53BP2, TP63, TPR, TRABD2A, TRAK1, TRAPPC4, TRIM10, TRIM13, TRIM16, TRIM26, TRIM28, TRIM4, TRIM66, TRIP12, TRMT5, TRMT6, TRPV6, TSTD2, TTF1, TTR, TWNK, TYW2, UBAP2L, UBE2T,
UBE2Z, UBIAD1, UBN1, UGT1A3, UGT1A4, UGT1A5, UPF1, URB2, USP17L1, USP17L11, USP17L13, USP17L15, USP17L17, USP17L18, USP17L19, USP17L2, USP17L20, USP17L21, USP17L27, USP17L28, USP17L3, USP17L4, USP17L7, USP17L8, USP42,
USP46, USP7, USPL1, UTP23, UTP25, UTP3, UTP6, VCPIP1, VGLL4, VNN1, VPS26C, VPS39, VSIG2, WDR1, WDR33, WDR53, WDR55, WDR74, WDR81, WDR82, WHAMM, WSCD1, WTAP, XRN2, XRRA1,
YOD1, YTHDF1, YTHDF2, YY1, YY1AP1, ZBTB24, ZBTB35, ZBTB39, ZBTB43, ZC3H18, ZDHHC7, ZFP36L1, ZGRF1, ZMPSTE24, ZNF12, ZNF121, ZNF134, ZNF200, ZNF202, ZNF212, ZNF230, ZNF263, ZNF274, ZNF276, ZNF280A,
ZNF3, ZNF304, ZNF324, ZNF335, ZNF343, ZNF35, ZNF350, ZNF384, ZNF394, ZNF398, ZNF41, ZNF45, ZNF473, ZNF480, ZNF485, ZNF507, ZNF518A, ZNF551, ZNF562, ZNF57, ZNF574, ZNF584, ZNF614, ZNF629, ZNF646,
ZNF654, ZNF669, ZNF691, ZNF7, ZNF740, ZNF746, ZNF75A, ZNF764, ZNF766, ZNF773, ZNF783, ZNF8, ZNF800, ZNF805, ZNF830, ZNF845, ZNF865, ZNFX1, ZSCAN12, ZSCAN21, ZSCAN25, ZSCAN29, ZXDB

Transcription factor: ZNF317 (zinc finger protein 317)
